Factor: CG10565 (uncharacterized protein)
Species: Drosophila melanogaster
Database: GTRD 18.06
Method: at least one ChIP-seq meta-cluster of the factor in the promoter, -1000 to +100 bp from the transcription start site

Bound genes (35):
- amon (amontillado)
- aralar1 (aralar1)
- asRNA:CR46005 (antisense RNA:CR46005)
- CenG1A (Centaurin gamma 1A)
- CG12194 (uncharacterized protein)
- CG12643 (uncharacterized protein)
- CG13921 (uncharacterized protein)
- CG14100 (uncharacterized protein)
- CG14434 (uncharacterized protein)
- CG1635 (uncharacterized protein)
- CG4586 (uncharacterized protein)
- CG8079 (uncharacterized protein)
- CG8132 (uncharacterized protein)
- CG8320 (uncharacterized protein)
- CG9743 (uncharacterized protein)
- Chro (Chromator)
- cpo (couch potato)
- eIF2Bbeta (eukaryotic translation initiation factor 2B subunit beta)
- Hexo2 (Hexosaminidase 2)
- jp (junctophilin)
- l(1)G0320 (lethal (1) G0320)
- lncRNA:CR42794 (long non-coding RNA:CR42794)
- mir-9378 (mir-9378 stem loop)
- mRpL41 (mitochondrial ribosomal protein L41)
- mRpS23 (mitochondrial ribosomal protein S23)
- nebu (nebulosa)
- Pex11ab (Peroxin 11a/b)
- RpL34b (Ribosomal protein L34b)
- RpS28b (Ribosomal protein S28b)
- Sesn (Sestrin)
- Setd3 (SET domain containing 3)
- sp3 (spermathreecae)
- Ssl1 (Suppressor of stem-loop mutation)
- tank (tank)
- Ugalt (UDP-galactose transporter)
